# Intrinsic Asthma

Organism: Homo sapiens
Source: Harmonizome dataset DisGeNET Gene-Disease Associations
Set type: disease
Association: gene-disease associations curated from genetic association studies
Measurement: genetic association by data aggregation from genome-wide association and other genetic association studies

An asthma that is triggered by factors not related to allergies such as anxiety, stress, exercise, cold air, dry air, hyperventilation, smoke, viruses, chemical irritants, autonomic imbalance, hormonal deficiencies and psychogenic influences. It is characterized by airway obstruction and inflammation that is at least partially reversible with medication. The symptoms include coughing, wheezing, shortness of breath or rapid breathing, and chest tightness. (Human Disease Ontology, DOID_9360)

Genes (29):
HLA-DPA1 HLA-DQA1 IL5 CAT CHI3L1 CD48 IL6R RBM45 IL4R CYP2J2 IFNA13 CSF2 IFNA1 GRIK2 CFTR IL4 IL3 DPP4 NTS HLA-DRB1 STATH CSF2RA ALCAM CD200 IFNG
IL13 TBX21 SERPINA1 IL10

Link: https://www.disgenet.org/browser/0/1/0/C0155880
